Glutamate decarboxylase deficiency
Homo sapiens, Enrichr library Rare Diseases AutoRIF Gene Lists

Set type: genes associated with a disease
Resource: https://amp.pharm.mssm.edu/geneshot/

Genes (245):
ACR, ADO, AGA, AGRP, AHR, AIRE, ALDH5A1, APC, ARC, ASL, ATOH1, ATOH7, BAD, BARHL2, BAX, BCL11B, BCL2L1, BDNF, BOK, CA1, CA2, CA3, CALB2, CAMK2A, CASP3,
CAST, CCK, CCL2, CD14, CD1D, CD200R1, CD4, CD80, CHAT, CHRNA7, CLC, CLCN3, CLN3, CORT, CREB1, CREBBP, CSAD, CUX1, CXCL12, CYP19A1, DAB1, DACH1, DAD1, DBH, DDC,
DISC1, DLAT, DLG4, DLX2, DLX5, DLX6, DNAJC21, DNMT1, DRD2, EBF1, EBF2, EBF3, EGF, EGR1, EN2, ERBB4, EVX1, F11, F9, FAS, FAU, FEZF2, FGF1, FGF2, FGFR1,
FH, FMR1, FOS, FOXP2, FOXP3, GABRA1, GABRA2, GAD1, GAD2, GAN, GCDH, GCG, GCLC, GCLM, GDNF, GFRA1, GLS, GLUD1, GLUL, GNRH1, GPI, GPR88, GRIA2, GRIK2, GRM5,
GRP, HBA1, HBEGF, HDC, HLA-DQA1, HLA-DQB1, HLA-DRA, HLA-DRB1, HNF1A, ICAM1, IDE, IDS, IL10, IL17A, IL17C, IL1RAPL1, INA, IRF1, ITCH, KCNC1, KCNC3, KCNJ6, KIR3DL1, KISS1, KLRK1,
KY, L1CAM, LBX1, LGI1, LHX1, LHX5, LHX6, LMX1B, LOX, LTF, MAGED1, MBD2, MBP, MECP2, MFN2, MGAT1, MPG, MYC, NAV1, NDN, NES, NEUROD6, NEUROG1, NEUROG2, NGF,
NKX2-1, NLGN2, NPAS4, NPY, NRG1, NRG3, NSF, NTS, NUCLEOLIN, OTX1, PAX2, PAX5, PAX6, PAX8, PCNA, PDE10A, PDX1, PGC, PIP, PMAIP1, POLE, POMC, POU1F1, POU4F1, POU4F2,
POU4F3, PPARGC1A, PPP1R1B, PPY, PRKN, PRL, PRLR, PRODH, PTH2R, PTPRN, RAC1, RAC3, RASGRF1, RELN, RET, RGS9, RHO, RHOA, RORC, RTN4R, SATB2, SCN1A, SF1, SH2D1A, SLC17A6,
SLC17A7, SLC18A2, SLC18A3, SLC1A1, SLC1A3, SLC25A12, SLC30A8, SLC32A1, SLC6A1, SLC6A13, SLC6A9, SLITRK3, SMAD3, SMS, SNAP25, SNAPIN, SOX2, SOX5, SOX6, SP8, SST, STAT3, STMN2, STRADA, STXBP1,
SUOX, TET1, TFAM, TLX1, TLX3, TNF, TNFRSF19, TNFRSF21, TNFSF10, TPH1, TPM3, TPO, TRH, TRIB2, TTPA, VAMP2, VIP, VSX2, WFS1, WNT1
